# TNFRSF17

Organism: Homo sapiens
Source: Enrichr library BioPlex 2017
Set type: proteins that physically interact with the named protein or belong to its complex
Resource: http://bioplex.hms.harvard.edu/

Genes (10):
- AGPAT1 (1-acylglycerol-3-phosphate O-acyltransferase 1)
- CD70 (CD70 molecule)
- FAM171A1 (family with sequence similarity 171 member A1)
- INTS7 (integrator complex subunit 7)
- OPA3 (outer mitochondrial membrane lipid metabolism regulator OPA3)
- OTULINL (OTU deubiquitinase with linear linkage specificity like)
- PRKN (parkin RBR E3 ubiquitin protein ligase)
- TARBP1 (tRNA guanosine 2 -O-methyltransferase TARBP1)
- TSPAN6 (tetraspanin 6)
- ZMPSTE24 (zinc metallopeptidase STE24)
